positive regulation of cardiolipin metabolic process
Macaca mulatta, Gene Ontology annotations

Any process that activates or increases the frequency, rate or extent of cardiolipin metabolic process.

Identifier: GO:1900210
Synonyms: activation of cardiolipin metabolism; positive regulation of cardiolipin metabolism; up regulation of cardiolipin metabolic process; up regulation of cardiolipin metabolism; up-regulation of cardiolipin metabolic process; up-regulation of cardiolipin metabolism
Parent terms: is a regulation of cardiolipin metabolic process; is a positive regulation of phospholipid metabolic process
Regulates: positively regulates cardiolipin metabolic process
Aspect: biological process
Evidence codes: IEA electronic annotation

Genes annotated directly (1):
- SPATA18 (spermatogenesis associated 18): involved in, IEA
